Organism: Homo sapiens
Source: ChEA3 tissue library, breast
Content: genes co-expressed with the factor in samples of this tissue

Co-expressed genes (300):
ZRANB2, SUPT7L, WDR35, ZNF655, EPB41L2, BTN3A3, CNN3, FKBP7, TIMP2, DDX17, ETS1, MTMR10, RBM26, TMEM230, RPL5, TIA1, CTSO, DCAF8, BDH2, HNRNPDL, NAB1, CDC16, SH3GLB1, HP1BP3, C2CD5,
UBA3, PRKD3, SWAP70, ZKSCAN8, CCDC50, ZNF521, KCTD7, CCDC82, ZEB1, PHF10, ZMYM4, TFCP2, TRMT13, HLA-DRA, RGL1, SGCB, KLF12, ARHGEF6, CYBRD1, CEP57, SEPTIN10, WDR19, ZNF518B, ZSCAN26, SLC25A12,
OGFRL1, PARP3, LDHB, PDGFD, ORMDL1, RHOA, PTAR1, MSN, PPWD1, CLK1, ERAP1, PGBD1, HLA-DPA1, GNPDA2, JRKL, OSGEPL1, GPBP1L1, RCN1, MSANTD2, ZBTB44, PALM2AKAP2, RCBTB2, SPRED1, CD74, UFSP2,
IGFBP7, LBH, PLCL2, CCN2, USP24, ARGLU1, PABIR1, JCHAIN, ZNF22, CYTH3, ANTXR1, OSBPL1A, ZNHIT6, MARF1, ARHGEF7, TCEAL8, DCN, EXTL2, QKI, WWTR1, FBXL5, ZNF266, SMOC2, SMARCA1, TRIT1,
CTC-325H20.7, TBC1D4, LEF1, EFCAB7, WDR48, FBXL3, TENT2, BTN2A2, ANKRD10, VN1R108P, ME3, EZH1, JADE1, AHSA2P, LIFR, BMP2K, ITGA9, MSL3, TGFBR3, MAML2, FEZ2, RBFOX2, OGT, DENND5A, CLDND1,
SPART, PPFIBP1, ALKBH8, PTPRM, NR3C2, CCN1, LUM, TRIM44, PKN2, AIDA, SPMIP4, ZNF204P, ZNF189, MBNL2, NOSTRIN, ARHGAP31, KCTD14, KCTD12, SPTBN1, SPARCL1, LRP6, TXLNA, RBM39, SERPING1, MPDZ,
SERTAD2, IL6ST, LDLRAD3, BLMH, CAT, PEX19, PEA15, FAM13A, CREBL2, VIM, HMSD, SAMD9L, ARMCX2, CTSZ, DMTF1, THYN1, CD302, FAM76B, SELENOP, LHFPL6, ZBTB18, UBE2D3, GUF1, C1S, ATF2,
RAB34, FCHSD2, DOCK4, ACADM, PHF11, CSF1R, SOCS5, SMARCA2, SGCE, TIMP3, GSTA4, NEK9, GPRC5B, JAZF1, RPS4X, HNRNPU, FBXO3, CWC22, SLIT2, PLSCR4, RERE, EIF3L, TTC13, UTRN, RCOR3,
TXNIP, CDRT4, WEE1, ZKSCAN8P1, SFRP4, ANXA5, ANK2, ATF7, HLA-DMA, PMP22, AK2, PARVA, SEPTIN2, AFF1, OMD, RNASE4, BTN2A1, RBPJ, ARL14EP, RP11-835E18.4, ANAPC4, AGO4, NIBAN1, FBLN5, HNRNPH1,
GASK1B, TMEM176B, SERPINF1, TMEM263, HLA-DMB, OLFML1, IPO5, HSD17B11, MEF2C, TGOLN2, TCF4, MKLN1, ISM1, ELOVL5, MXRA7, FAHD2B, DCAF16, SRSF5, DDAH1, SH2B3, ANKRD29, ETV5, C11orf58, LPAR6, GFOD3P,
KHDC4, GPX7, BCAT1, BICRAL, RAB8B, ARL6, MTMR2, BIRC2, ISLR, RBMS2, SMC5, ECI2, MFAP4, CTSK, VCAM1, ETV1, HERC2P2, CEP170, SRSF11, TCF12, ITGA1, RIN2, VIT, GLT8D2, ECSCR,
SEPTIN11, COL14A1, SLC43A3, AP2B1, GABPA, CMTM3, RP11-1166P10.8, ADAMTS12, LPGAT1, AGPS, FKBP1A, TRAPPC11, HMGN4, IKBKB, OGN, FCGRT, CZIB, CALM2, ALDH9A1, PCDH18, HLA-DRB1, PHC1, SELENON, PIBF1, APPL1

Transcription factor: ZNF512 (zinc finger protein 512)
